Gene list: M1 Macrophage Lung Mouse
Species: Mus musculus
Database: Enrichr library CellMarker 2024
Set type: marker genes of a cell type
Resource: http://bio-bigdata.hrbmu.edu.cn/CellMarker/

Genes (11):
- Nos2 (nitric oxide synthase 2, inducible)
- Cxcl9 (C-X-C motif chemokine ligand 9)
- Ass1 (argininosuccinate synthetase 1)
- Tmem176a (transmembrane protein 176A)
- Aif1 (allograft inflammatory factor 1)
- Il6 (interleukin 6)
- Tnf (tumor necrosis factor)
- Ccr7 (C-C motif chemokine receptor 7)
- Mmp12 (matrix metallopeptidase 12)
- Cd86 (CD86 antigen)
- Tmem176b (transmembrane protein 176B)
